# combined oxidative phosphorylation deficiency 14

Organism: Drosophila melanogaster
Source: Alliance of Genome Resources disease annotations
Evidence codes: IEA electronic annotation

A combined oxidative phosphorylation deficiency characterized by neonatal onset of global developmental delay, refractory seizures, and lactic acidosis that has material basis in homozygous or compound heterozygous mutation in the FARS2 gene on chromosome 6p25.1.

Associated genes (1):
- PheRS-m (Phenylalanyl-tRNA synthetase, mitochondrial): implicated via orthology, IEA based on FARS2 (Hsa)

Identifier: DOID:0111477
Synonyms: COMBINED OXIDATIVE PHOSPHORYLATION DEFECT TYPE 14; COXPD14
Parent terms: is a autosomal recessive disease; is a combined oxidative phosphorylation deficiency
